Brain - Putamen (Basal Ganglia) Male 40-49
Homo sapiens, Enrichr library GTEx Tissues V8 2023

Set type: genes expressed above or below average in a tissue or tissue sample
Resource: https://gtexportal.org/home/

Up-regulated or higher (100):
- SEC14L5 (SEC14 like lipid binding 5)
- GRM3 (glutamate metabotropic receptor 3)
- PPP2R2B (protein phosphatase 2 regulatory subunit Bbeta)
- METRN (meteorin, glial cell differentiation regulator)
- COCH (cochlin)
- DGKB (diacylglycerol kinase beta)
- RASD2 (RASD family member 2)
- CST3 (cystatin C)
- AMBN (ameloblastin)
- PDE10A (phosphodiesterase 10A)
- CERCAM (cerebral endothelial cell adhesion molecule)
- HPCA (hippocalcin)
- SCN4B (sodium voltage-gated channel beta subunit 4)
- RGS9 (regulator of G protein signaling 9)
- ADORA2A (adenosine A2a receptor)
- DLX6 (distal-less homeobox 6)
- OLIG1 (oligodendrocyte transcription factor 1)
- LPAR1 (lysophosphatidic acid receptor 1)
- OMG (oligodendrocyte myelin glycoprotein)
- GPR88 (G protein-coupled receptor 88)
- MEGF10 (multiple EGF like domains 10)
- SLC1A2 (solute carrier family 1 member 2)
- EYA1 (EYA transcriptional coactivator and phosphatase 1)
- GBX2 (gastrulation brain homeobox 2)
- ANO3 (anoctamin 3)
- MT3 (metallothionein 3)
- ACBD7 (acyl-CoA binding domain containing 7)
- CYP46A1 (cytochrome P450 family 46 subfamily A member 1)
- IFNA6 (interferon alpha 6)
- DRD2 (dopamine receptor D2)
- CACNG4 (calcium voltage-gated channel auxiliary subunit gamma 4)
- SLC6A12 (solute carrier family 6 member 12)
- TTYH1 (tweety family member 1)
- KCNJ10 (potassium inwardly rectifying channel subfamily J member 10)
- RGS20 (regulator of G protein signaling 20)
- PPP1R1B (protein phosphatase 1 regulatory inhibitor subunit 1B)
- QDPR (quinoid dihydropteridine reductase)
- KCNK10 (potassium two pore domain channel subfamily K member 10)
- GPR37L1 (G protein-coupled receptor 37 like 1)
- ASIC1 (acid sensing ion channel subunit 1)
- TRIL (TLR4 interactor with leucine rich repeats)
- BTBD17 (BTB domain containing 17)
- HRH3 (histamine receptor H3)
- MLC1 (modulator of VRAC current 1)
- GPRC5B (G protein-coupled receptor class C group 5 member B)
- TSC22D4 (TSC22 domain family member 4)
- DRD1 (dopamine receptor D1)
- ASRGL1 (asparaginase and isoaspartyl peptidase 1)
- OPALIN (oligodendrocytic myelin paranodal and inner loop protein)
- NTSR2 (neurotensin receptor 2)
- PSD2 (pleckstrin and Sec7 domain containing 2)
- ETNPPL (ethanolamine-phosphate phospho-lyase)
- TMEM235 (transmembrane protein 235)
- HIPK2 (homeodomain interacting protein kinase 2)
- LRRC10B (leucine rich repeat containing 10B)
- KCNH4 (potassium voltage-gated channel subfamily H member 4)
- SPOCK3 (SPARC (osteonectin), cwcv and kazal like domains proteoglycan 3)
- PRR18 (proline rich 18)
- CABLES1 (Cdk5 and Abl enzyme substrate 1)
- BAALC (BAALC binder of MAP3K1 and KLF4)
- HDAC11 (histone deacetylase 11)
- PLPPR1 (phospholipid phosphatase related 1)
- GNAL (G protein subunit alpha L)
- NR2E1 (nuclear receptor subfamily 2 group E member 1)
- GPR6 (G protein-coupled receptor 6)
- KCTD17 (potassium channel tetramerization domain containing 17)
- OLFM2 (olfactomedin 2)
- ATP1B2 (ATPase Na+/K+ transporting subunit beta 2)
- PHLPP1 (PH domain and leucine rich repeat protein phosphatase 1)
- ARPP21 (cAMP regulated phosphoprotein 21)
- GPC5 (glypican 5)
- SYNDIG1L (synapse differentiation inducing 1 like)
- TMEM229A (transmembrane protein 229A)
- OLIG2 (oligodendrocyte transcription factor 2)
- ALDH7A1 (aldehyde dehydrogenase 7 family member A1)
- SLC1A3 (solute carrier family 1 member 3)
- SFXN5 (sideroflexin 5)
- GNG7 (G protein subunit gamma 7)
- HMX1 (H6 family homeobox 1)
- AMER2 (APC membrane recruitment protein 2)
- KCNJ14 (potassium inwardly rectifying channel subfamily J member 14)
- ENHO (energy homeostasis associated)
- GABRA2 (gamma-aminobutyric acid type A receptor subunit alpha2)
- PDE1B (phosphodiesterase 1B)
- PCP4 (Purkinje cell protein 4)
- HS3ST5 (heparan sulfate-glucosamine 3-sulfotransferase 5)
- SLC18A3 (solute carrier family 18 member A3)
- RLBP1 (retinaldehyde binding protein 1)
- PTPN5 (protein tyrosine phosphatase non-receptor type 5)
- SLC24A2 (solute carrier family 24 member 2)
- LRTM2 (leucine rich repeat transmembrane protein 2)
- ENTPD3 (ectonucleoside triphosphate diphosphohydrolase 3)
- CHAT (choline O-acetyltransferase)
- PCP4L1 (Purkinje cell protein 4 like 1)
- RANBP3L (RAN binding protein 3 like)
- RGS14 (regulator of G protein signaling 14)
- ARPP19 (cAMP regulated phosphoprotein 19)
- CORT (cortistatin)
- KCNH8 (potassium voltage-gated channel subfamily H member 8)
- CNDP1 (carnosine dipeptidase 1)
